Organism: Mus musculus
Source: miEAA, GO Annotations indirect mature

microRNAs (52):
mmu-miR-1264-3p mmu-miR-92a-3p mmu-miR-30b-5p mmu-miR-223-3p mmu-miR-20b-5p mmu-miR-495-3p mmu-miR-384-3p mmu-miR-340-5p mmu-miR-1a-3p mmu-miR-30e-5p mmu-miR-302d-3p mmu-miR-301b-3p mmu-miR-302a-3p mmu-miR-124-3p mmu-miR-342-3p mmu-miR-214-3p mmu-miR-190a-5p mmu-miR-24-3p mmu-miR-34b-5p mmu-let-7b-5p mmu-miR-5101 mmu-miR-30c-5p mmu-miR-664-3p mmu-miR-106b-5p mmu-miR-302b-3p
mmu-miR-27b-3p mmu-miR-30d-5p mmu-miR-499-5p mmu-miR-93-5p mmu-miR-297a-5p mmu-miR-149-5p mmu-miR-20a-5p mmu-miR-295-3p mmu-miR-181a-5p mmu-miR-181d-5p mmu-miR-106a-5p mmu-miR-384-5p mmu-miR-26a-5p mmu-miR-137-3p mmu-miR-541-5p mmu-miR-327 mmu-miR-19b-3p mmu-miR-181b-5p mmu-miR-17-5p mmu-miR-30a-5p mmu-miR-181c-5p mmu-miR-3097-5p mmu-miR-15a-5p mmu-miR-1192 mmu-miR-294-3p
mmu-miR-291a-3p mmu-miR-105

microRNA set: cardiac muscle hypertrophy in response to stress (GO:0014898)
